Organism: Homo sapiens
Source: Enrichr library Transcription Factor PPIs
Set type: proteins that physically interact with the named protein or belong to its complex

Genes (22):
CHD3, CHD4, EP300, FOXP3, HDAC1, HDAC2, HDAC3, HTT, MBD3, MTA1, MTA2, NOTCH1, NR2F1, NR2F2, RBBP4, RBBP7, SIRT1, SP1, SUMO3, SUV39H1, TAT, UBC

Gene set: BCL11B
